# 1,4-NAPHTHOQUINONE

Organism: Homo sapiens
Source: DSigDB
Evidence: PubChem bioassay activity

Targets (2):
- NFE2L2 (NFE2 like bZIP transcription factor 2): Potency 54.4827 uM
- AHR (aryl hydrocarbon receptor): Potency 15.8489 uM
